# Basal-like cell, Lung

Organism: Homo sapiens
Source: CellMarker 2.0
Tissue: Lung
Condition: normal

Marker genes (1):
- KRT5 (keratin 5): experiment (PMID 32109386)

Papers: In Vitro and In Vivo Development of the Human Airway at Single-Cell Resolution. Developmental cell 2020 (PMID 32109386)
